microRNA set: cellular response to reactive oxygen species
Species: Mus musculus
Database: miEAA, miRPathDB GO Biological process mature

microRNAs (2):
- mmu-miR-142a-5p
- mmu-miR-186-5p
